GO term: nitric-oxide synthase activity
Species: Danio rerio
Database: Gene Ontology annotations
Description: Catalysis of the reaction: L-arginine + n NADPH + n H+ + m O2 = citrulline + nitric oxide + n NADP+.
Identifier: GO:0004517
Synonyms: nitric oxide synthase activity
Parent terms: is a oxidoreductase activity, acting on paired donors, with incorporation or reduction of molecular oxygen, NAD(P)H as one donor, and incorporation of one atom of oxygen
Aspect: molecular function
Evidence codes: IBA biological aspect of ancestor; IEA electronic annotation; IGI genetic interaction

Genes annotated directly (2):
- nos1 (nitric oxide synthase 1 (neuronal)): enables, IEA; IBA
- ubiad1 (UbiA prenyltransferase domain containing 1): enables, IGI with ZFIN:ZDB-GENO-130327-5, ZFIN:ZDB-MRPHLNO-100503-13 PMID:23374346
